Organism: Mus musculus
Source: Alliance of Genome Resources curated wild-type expression (part 2 of 2)
Aspect: anatomical structure

Genes expressed here, continued:
- Foxf1: (TS16, RNA in situ) PMID:17962963
- Smoc1: (TS15, RNA in situ) PMID:21194678
- Nr2c1: (TS15, RT-PCR) PMID:26712358
- Zic4: (TS15, RNA in situ) PMID:15895369
- Bmp7: (TS14, RNA in situ) PMID:19393343; (TS14, RNA in situ) PMID:9006062; 3 more
- Cobl: (TS13, knock-in reporter) PMID:14512015; (TS13, RNA in situ) PMID:7586755
- Dusp6: (TS13, RNA in situ) PMID:11960712; (TS14, RNA in situ) PMID:11960712; 1 more
- Pcdh19: (TS15, RNA in situ) PMID:16682261
- Yaf2: (TS16, RNA in situ) PMID:14557078
- Wnt3: (TS16, RNA in situ) PMID:1363370; (TS15, RNA in situ) PMID:35831952; 2 more
- Pou3f1: (TS15, immunohistochemistry) PMID:8652411; (TS14, immunohistochemistry) PMID:8652411; 1 more
- Wfdc1: (TS15, RNA in situ) PMID:39947419
- Fzd6: (TS15, RNA in situ) PMID:10559494; (TS15, RNA in situ) PMID:35831952; 2 more
- Mcm3 (minichromosome maintenance complex component 3): (TS15, RNA in situ) PMID:20059953
- Plxdc2: (TS15, knock-in reporter) PMID:17280871
- Gsx2: (TS16, RNA in situ) PMID:7619729
- Basp1: (TS15, RNA in situ) PMID:20059953
- Tmem132c: (TS15, RNA in situ) PMID:35690356; (TS13, RNA in situ) PMID:35690356
- Ybx3: (TS15, RNA in situ) PMID:20059953
- Sfrp2: (TS15, RNA in situ) PMID:9853965
- Nsun7: (TS15, RNA in situ) PMID:23816522
- Mthfd2l: (TS15, RNA in situ) PMID:24733394
- Bmpr1b: (TS14, RNA in situ) PMID:19393343
- Fam181b: (TS14, RNA in situ) PMID:26407640; (TS15, RNA in situ) PMID:26407640; 2 more
- Pitx2: (TS15, RNA in situ) PMID:9026314
- Prdm12: (TS15, RNA in situ) PMID:19050759; (TS15, immunohistochemistry) PMID:32000999
- Mafg: (TS12, RNA in situ) PMID:11025215; (TS14, RNA in situ) PMID:11025215
- Mab21l2: (TS14, RNA in situ) PMID:10495284; (TS16, RNA in situ) PMID:10556287; 6 more
- Fgfr1: (TS16, RT-PCR) PMID:12460940
- Zbtb35: (TS15, RNA in situ) PMID:12163020
- Hey1: (TS16, RNA in situ) PMID:15618518
- Lhx2: (TS15, RNA in situ) PMID:20059953
- Efna2: (TS15, RNA in situ) PMID:7522971; (TS13, RNA in situ) PMID:7522971; 4 more
- Mcm4: (TS15, RNA in situ) PMID:20059953
- Robo1: (TS14, RNA in situ) PMID:10433822; (TS13, RNA in situ) PMID:10433822; 1 more
- Gap43: (TS15, RNA in situ) PMID:12106019; (TS15, immunohistochemistry) PMID:12106019
- Tal1: (TS16, RNA in situ) PMID:15618518; (TS15, RNA in situ) PMID:20059953
- En1: (TS13, immunohistochemistry) PMID:9449667; (TS13, immunohistochemistry) PMID:1680044; 37 more
- Cdh1: (TS15, immunohistochemistry) PMID:1295725
- Slit2: (TS15, RNA in situ) PMID:10433822; (TS14, RNA in situ) PMID:10433822; 1 more
- Mtcl1: (TS13, RNA in situ) PMID:14613977; (TS14, RNA in situ) PMID:14613977
- Commd1 (COMM domain containing 1): (TS15, RNA in situ) PMID:17371845
- Ppm1l: (TS15, knock-in reporter) PMID:27680501
- Adap2: (TS15, RNA in situ) PMID:24711647
- Tenm3: (TS13, RNA in situ) PMID:12915301; (TS15, RNA in situ) PMID:12915301
- Pkdcc: (TS15, knock-in reporter) PMID:19465597; (TS13, RNA in situ) PMID:19097194
- Colec12: (TS13, RNA in situ) PMID:18973680
- Foxa2: (TS15, immunohistochemistry) PMID:21093585; (TS12, RNA in situ) PMID:7916661; 8 more
- Hsp90ab1: (TS15, RNA in situ) PMID:20059953
- Celsr1: (TS13, RNA in situ) PMID:9858697
- Spred2: (TS13, RNA in situ) PMID:20882678; (TS15, knock-in reporter) PMID:20882678
- Tango2: (TS14, RNA in situ) PMID:8268909
- Mdm2: (TS14, RNA in situ) PMID:11335127
- Igf2r: (TS15, knock-in reporter) PMID:9076684
- Sfrp1: (TS15, knock-in reporter) PMID:18371946
- Pou4f1: (TS15, immunohistochemistry) PMID:8645597; (TS14, immunohistochemistry) PMID:8645597; 1 more
- Bmpr1a: (TS13, RNA in situ) PMID:19393343; (TS14, RNA in situ) PMID:19393343
- S1pr3: (TS13, RNA in situ) PMID:18924241
- Myf5: (TS16, RNA in situ) PMID:15618518
- Fzd10 (frizzled class receptor 10): (TS15, RNA in situ) PMID:35831952; (TS15, RNA in situ) PMID:17582687; 1 more
- Tubb3 (tubulin, beta 3 class III): (TS15, immunohistochemistry) PMID:15071116; (TS15, immunohistochemistry) PMID:16508307; 3 more
- Jag1: (TS14, RNA in situ) PMID:10556292; (TS15, RNA in situ) PMID:17685488
- Rttn: (TS15, knock-in reporter) PMID:11900971
- Mif: (TS13, RNA in situ) PMID:10473131
- Pou3f2 (POU domain, class 3, transcription factor 2): (TS13, RNA in situ) PMID:15872005
- Kcna1: (TS15, RNA in situ) PMID:9671659
- Gpx4: (TS15, RNA in situ) PMID:16684775; (TS16, RNA in situ) PMID:16684775
- Rflnb: (TS13, RNA in situ) PMID:15661651; (TS12, RNA in situ) PMID:15661651; 2 more
- Pde4d: (TS15, RNA in situ) PMID:24220334
- C5ar1: (TS15, RNA in situ) PMID:23420882
- Pax3: (TS15, RNA in situ) PMID:20059953; (TS15, RNA in situ) PMID:8622765; 1 more
- Emb: (TS15, RNA in situ) PMID:14613977
- Zfp503: (TS13, RNA in situ) PMID:21945624; (TS15, RNA in situ) PMID:21945624
- Nsun4 (NOL1/NOP2/Sun domain family, member 4): (TS15, RNA in situ) PMID:23816522
- Ccnd2: (TS13, RNA in situ) PMID:9603423; (TS12, RNA in situ) PMID:9603423
- Zic2: (TS15, RNA in situ) PMID:20059953; (TS15, RNA in situ) PMID:29391420
- Ifrd2 (interferon-related developmental regulator 2): (TS15, RNA in situ) PMID:9722946
- Nfe2l1: (TS12, RNA in situ) PMID:11025215
- Ebf1: (TS16, RNA in situ) PMID:9389446
- Epha4: (TS15, RNA in situ) PMID:11403717; (TS15, RNA in situ) PMID:7522971; 1 more
- Ndrg1: (TS16, RNA in situ) PMID:15618518
- Gpx2: (TS15, RNA in situ) PMID:21323725
- Gnb1: (TS15, immunohistochemistry) PMID:20186915
- Msx2: (TS16, RNA in situ) PMID:11861914; (TS15, RNA in situ) PMID:11823447
- Hs6st3: (TS16, RT-PCR) PMID:12460940
- Gata2: (TS15, knock-in reporter) PMID:16461905; (TS15, RNA in situ) PMID:20059953; 1 more
- Rspo2: (TS15, RNA in situ) PMID:17035101; (TS13, RNA in situ) PMID:17035101
- Nuak2 (NUAK family, SNF1-like kinase, 2): (TS13, RNA in situ) PMID:16715502; (TS15, RNA in situ) PMID:16715502
- Erbb4 (erb-b2 receptor tyrosine kinase 4): (TS15, RNA in situ) PMID:7477376; (TS15, RNA in situ) PMID:12086465
- Mir370: (TS15, RNA in situ) PMID:23399934
- Usp22 (ubiquitin specific peptidase 22): (TS15, RNA in situ) PMID:16378762
- Epor: (TS16, immunohistochemistry) PMID:11807041
- Mnt: (TS15, RNA in situ) PMID:20059953
- Vangl2: (TS15, RNA in situ) PMID:11709546
- Reln: (TS13, RNA in situ) PMID:17045962; (TS15, RNA in situ) PMID:9337136
- Wnt7b: (TS14, RNA in situ) PMID:8275860; (TS14, RNA in situ) PMID:9671940; 2 more
- Il17rd: (TS13, RNA in situ) PMID:15872005; (TS15, RNA in situ) PMID:15872005; 2 more
- Hc: (TS15, RNA in situ) PMID:23420882
- Cfdp1: (TS12, RNA in situ) PMID:10415329
- Rbp1: (TS12, RNA in situ) PMID:1849812
- Gadd45g: (TS15, RNA in situ) PMID:21843656
- Dkk3: (TS15, RNA in situ) PMID:10495270
- Sox1: (TS15, immunohistochemistry) PMID:27151576
- Tnc: (TS15, immunohistochemistry) PMID:7544698
- Plpp3: (TS13, knock-in reporter) PMID:19123136
- Otx2: (TS12, RNA in situ) PMID:14745958; (TS12, RNA in situ) PMID:10529425; 63 more
- Slain1: (TS15, RNA in situ) PMID:16546155; (TS14, RNA in situ) PMID:16546155
- Zfp536: (TS15, RNA in situ) PMID:19398580
- Wnt10a: (TS15, RNA in situ) PMID:35831952
- Hsf2: (TS15, RNA in situ) PMID:9122205
- Sp8: (TS13, immunohistochemistry) PMID:23872235; (TS15, RNA in situ) PMID:15358670; 1 more
- Dtna: (TS15, immunohistochemistry) PMID:15261837
- Lck: (TS14, immunohistochemistry)
- Spry2: (TS12, RNA in situ) PMID:10498682; (TS16, RNA in situ) PMID:11960706; 1 more
- Nkx2-9: (TS12, RNA in situ) PMID:9545546
- Trap1a: (TS13, RNA in situ) PMID:17683524
- Btg2 (BTG anti-proliferation factor 2): (TS16, immunohistochemistry) PMID:10200315; (TS16, RNA in situ) PMID:18195048; 1 more
- Enpp2: (TS13, RNA in situ) PMID:17366625; (TS15, RNA in situ) PMID:17366625; 1 more
- Mid1: (TS15, RNA in situ) PMID:20059953
- Bmp2: (TS14, RNA in situ) PMID:19393343; (TS13, RNA in situ) PMID:19393343
- Wnt1: (TS12, RNA in situ) PMID:1360404; (TS12, RNA in situ) PMID:7577673; 38 more
- Wif1: (TS13, RNA in situ) PMID:22008794; (TS14, RNA in situ) PMID:22008794; 1 more
- Trim2: (TS16, RNA in situ) PMID:15618518
- Helt: (TS15, RNA in situ) PMID:15071116; (TS15, immunohistochemistry) PMID:15071116
- Cacna1h: (TS14, RNA in situ) PMID:12060068
- Ift88: (TS15, immunohistochemistry) PMID:19732765
- Cdk12: (TS13, RNA in situ) PMID:24999027; (TS15, RNA in situ) PMID:24999027
- Fgfr2 (fibroblast growth factor receptor 2): (TS15, RNA in situ) PMID:14602678; (TS15, RNA in situ) PMID:1315677; 1 more
- Lfng: (TS15, RNA in situ) PMID:16061358
- Fgf8: (TS13, RNA in situ) PMID:11731459; (TS13, RNA in situ) PMID:15830372; 23 more
- Btf3: (TS15, RNA in situ) PMID:20059953
- Rapgef5: (TS15, RNA in situ) PMID:31163262
- Ahnak: (TS14, immunohistochemistry) PMID:14516657
- Tcf7l2 (transcription factor 7 like 2, T cell specific, HMG box): (TS15, immunohistochemistry) PMID:27151576
- Eftud2: (TS15, RNA in situ) PMID:31276534
- Zeb1: (TS13, knock-in reporter) PMID:16598713; (TS15, knock-in reporter) PMID:42121129
- Ferd3l: (TS15, RNA in situ) PMID:12217327
- Cdca4: (TS15, RNA in situ) PMID:16546331
- Hes6 (hairy and enhancer of split 6): (TS14, RNA in situ) PMID:10851137; (TS15, RNA in situ) PMID:10851137; 1 more
- Ror2: (TS15, RNA in situ) PMID:10651906; (TS15, RNA in situ) PMID:11429290; 1 more
- App: (TS15, immunohistochemistry) PMID:8207383
- Slc32a1: (TS16, RNA in situ) PMID:15826867
- Bmp6: (TS15, immunohistochemistry) PMID:8421061
- Cited1: (TS14, RNA in situ) PMID:9533950
- Gclm: (TS16, RNA in situ) PMID:11933164
- Lzts2: (TS15, RNA in situ) PMID:21949185
- Mthfd1l: (TS15, RNA in situ) PMID:19948730
- Dennd2b: (TS15, RNA in situ) PMID:19843505
- Col2a1: (TS16, immunohistochemistry) PMID:1879364
- Dscam: (TS16, RNA in situ) PMID:11237714
- Neurod1: (TS16, RNA in situ) PMID:15618518
- Fzd7: (TS15, RNA in situ) PMID:35831952; (TS15, RNA in situ) PMID:17582687
- Ywhae: (TS14, RNA in situ) PMID:14613977
- Smarce1: (TS15, RNA in situ) PMID:20059953
- Foxe3: (TS15, RNA in situ) PMID:10890982
- Rai14: (TS15, RNA in situ) PMID:11042181
- Pax5: (TS15, RNA in situ) PMID:20059953; (TS15, RNA in situ) PMID:11493561; 5 more
- Pax2: (TS14, RNA in situ) PMID:11744391; (TS14, RNA in situ) PMID:12915318; 16 more
- Ntn1: (TS15, knock-in reporter) PMID:40578544
- Lin28a: (TS15, RNA in situ) PMID:18077221; (TS15, RNA in situ) PMID:20059953
- Nme1: (TS16, RT-PCR) PMID:32853992
- Atf4: (TS12, RNA in situ) PMID:11025215; (TS14, RNA in situ) PMID:11025215
- Phf14: (TS15, RNA in situ) PMID:20059953
- Plekha1 (pleckstrin homology domain containing A1): (TS14, RNA in situ) PMID:15872005; (TS12, RNA in situ) PMID:15872005; 1 more
- Neurog1: (TS13, RNA in situ) PMID:9539122
- Scube2: (TS15, RNA in situ) PMID:21822616
- Foxa1: (TS13, RNA in situ) PMID:8306889; (TS15, immunohistochemistry) PMID:21093585
- Glis3: (TS14, RNA in situ) PMID:14500813; (TS13, RNA in situ) PMID:14500813
- Panx1: (TS15, RNA in situ) PMID:26453396
- Pax7: (TS15, RNA in situ) PMID:16571630
- Spry4: (TS12, RNA in situ) PMID:10498682
- Ash2l: (TS15, RNA in situ) PMID:20059953
- Dmbt1: (TS15, knock-in reporter) PMID:15452149
- Edar: (TS16, RNA in situ) PMID:12972005
- Nhlh1: (TS14, RNA in situ) PMID:9102301
- Apcdd1: (TS12, RNA in situ) PMID:15465500; (TS13, RNA in situ) PMID:15465500; 1 more
- Gabpb1: (TS15, RNA in situ) PMID:15656975
- Ebf2: (TS16, RNA in situ) PMID:9389446
- Cenpu: (TS15, RNA in situ) PMID:23724000
- Pno1: (TS14, RNA in situ) PMID:23029399
- Dll1: (TS13, RNA in situ) PMID:9539122; (TS13, RNA in situ) PMID:7671806; 5 more
- Adgrl2 (adhesion G protein-coupled receptor L2): (TS15, RNA in situ) PMID:30340542
- Gch1: (TS16, RT-PCR) PMID:17394463
- Gdnf: (TS14, RNA in situ) PMID:8808409
- Prox1: (TS16, RNA in situ) PMID:15618518
- Traf6: (TS16, RNA in situ) PMID:11007897
- Ptch1: (TS15, knock-in reporter) PMID:25117422; (TS13, RNA in situ) PMID:9152005
- Six3: (TS15, RNA in situ) PMID:11641222; (TS15, RNA in situ) PMID:8575305
- Wnt10b: (TS15, RNA in situ) PMID:35831952
- Sox2 (SRY (sex determining region Y)-box 2): (TS13, RNA in situ) PMID:14651936; (TS15, immunohistochemistry) PMID:28733161; 1 more
- Epha7: (TS13, RNA in situ) PMID:8806819; (TS15, RNA in situ) PMID:11403717; 1 more
- Pgap2: (TS15, knock-in reporter) PMID:31232685
- Tfap2b: (TS16, RNA in situ) PMID:15618518; (TS15, RNA in situ) PMID:20059953
- Mcm6: (TS15, RNA in situ) PMID:20059953
- Pou3f4: (TS15, RNA in situ) PMID:20059953; (TS13, RNA in situ) PMID:15872005
- Robo3: (TS15, RNA in situ) PMID:20941780; (TS15, RNA in situ) PMID:14678835; 2 more
- Nr2f2: (TS15, RNA in situ) PMID:20059953
- Zfp423: (TS15, RNA in situ) PMID:20547764; (TS13, RNA in situ) PMID:15048087; 1 more
- Slitrk6: (TS13, RNA in situ) PMID:14643680
- Mir219a-2: (TS15, RNA in situ) PMID:16369549; (TS15, RNA in situ) PMID:26212661
- Fmn2: (TS16, RNA in situ) PMID:10781961
- Efna5: (TS12, RNA in situ) PMID:8903354; (TS16, RNA in situ) PMID:8903354; 1 more
- Ntrk3: (TS15, RNA in situ) PMID:8223273
- Zmiz2: (TS13, RNA in situ) PMID:18053775
- Abi2 (abl interactor 2): (TS16, RNA in situ) PMID:10995551
- Dach2: (TS15, RNA in situ) PMID:11287190
- Zic3: (TS12, RNA in situ) PMID:15261827; (TS16, RNA in situ) PMID:15618518
- Tnfsf13: (TS16, RT-PCR) PMID:28911883
- Gadd45b: (TS13, RNA in situ) PMID:21843656; (TS15, RNA in situ) PMID:21843656; 1 more
- Ppp2r1a: (TS15, RNA in situ) PMID:20059953
- Fuz: (TS15, RNA in situ) PMID:21840926
- Dnmt1: (TS15, RNA in situ) PMID:20059953
- Gli2 (GLI-Kruppel family member GLI2): (TS15, RNA in situ) PMID:21093585; (TS13, RNA in situ) PMID:8150204
- Rfx4: (TS15, RNA in situ) PMID:12925582
- Gclc: (TS16, RNA in situ) PMID:11933164; (TS16, immunohistochemistry) PMID:11933164
- Afdn: (TS15, immunohistochemistry) PMID:10469590
- Ccnd1 (cyclin D1): (TS12, RNA in situ) PMID:9603423; (TS14, RNA in situ) PMID:12361972
- Gas1: (TS16, RNA in situ) PMID:11231094; (TS15, RNA in situ) PMID:11231094
- Prkd3: (TS15, RNA in situ) PMID:16377259
- Tcirg1: (TS15, RNA in situ) PMID:11393791
- Cep164 (centrosomal protein 164): (TS15, knock-in reporter) PMID:31990917
- Spry1: (TS12, RNA in situ) PMID:10498682; (TS15, RNA in situ) PMID:14602678
- Kit: (TS14, RNA in situ) PMID:1699718; (TS15, immunohistochemistry) PMID:27389484; 1 more
- Onecut2 (one cut domain, family member 2): (TS13, RNA in situ) PMID:12971999
- Hcn4: (TS16, RNA in situ) PMID:14643687
- Rgmb: (TS15, RNA in situ) PMID:14678836
- Fjx1: (TS15, RNA in situ) PMID:10072791; (TS13, RNA in situ) PMID:10072791
- Gdf1: (TS13, RNA in situ) PMID:11071769; (TS15, RNA in situ) PMID:11071769
- Mtf2: (TS14, RNA in situ) PMID:17266133; (TS13, RNA in situ) PMID:17266133
- Wnt7a: (TS15, RNA in situ) PMID:35831952; (TS15, RNA in situ) PMID:8275860
- Ndrg4: (TS16, RNA in situ) PMID:15618518
- Hmgn2: (TS15, RNA in situ) PMID:20059953
- Gipc1: (TS14, RNA in situ) PMID:26013465
- Hdac3: (TS16, RNA in situ) PMID:20979029; (TS16, RT-PCR) PMID:34119632
- Pgap1: (TS13, RNA in situ) PMID:19593386
- Necab2: (TS14, RNA in situ) PMID:11641222; (TS15, RNA in situ) PMID:11641222
- Barx1 (BarH-like homeobox 1): (TS15, RNA in situ) PMID:9122247

Further genes annotated to more specific terms (35):
- Rhbdl3 (rhomboid like 3)
- Gpr161 (G protein-coupled receptor 161)
- Pecam1 (platelet/endothelial cell adhesion molecule 1)
- Arid5b (AT-rich interaction domain 5B)
- Fstl1 (follistatin-like 1)
- Dlx5 (distal-less homeobox 5)
- Extl3 (exostosin-like glycosyltransferase 3)
- Fam124b (family with sequence similarity 124, member B)
- Sulf1 (sulfatase 1)
- Tgfb2 (transforming growth factor, beta 2)
- H2-M3 (histocompatibility 2, M region locus 3)
- Tcf12 (transcription factor 12)
- Prickle1 (prickle planar cell polarity protein 1)
- Lefty1 (left right determination factor 1)
- Mafb (MAF bZIP transcription factor B)
- Ndrg2 (N-myc downstream regulated gene 2)
- Sox10 (SRY (sex determining region Y)-box 10)
- Grem1 (gremlin 1, DAN family BMP antagonist)
- Tacc1 (transforming, acidic coiled-coil containing protein 1)
- Hsd17b12 (hydroxysteroid (17-beta) dehydrogenase 12)
- Adh7 (alcohol dehydrogenase 7 (class IV), mu or sigma polypeptide)
- Tsc22d1 (TSC22 domain family, member 1)
- St8sia2 (ST8 alpha-N-acetyl-neuraminide alpha-2,8-sialyltransferase 2)
- Lefty2 (left-right determination factor 2)
- St8sia4 (ST8 alpha-N-acetyl-neuraminide alpha-2,8-sialyltransferase 4)
- Ets1 (Ets proto-oncogene 1, transcription factor)
- Sfn (stratifin)
- Foxn4 (forkhead box N4)
- Spire2 (spire type actin nucleation factor 2)
- Prkcg (protein kinase C, gamma)
- Mtss2 (MTSS I-BAR domain containing 2)
- Foxj1 (forkhead box J1)
- Naip1 (NLR family, apoptosis inhibitory protein 1)
- Rspo1 (R-spondin 1)
- Frat1 (frequently rearranged in advanced T cell lymphomas)

Structure: future midbrain
Identifier: EMAPA:16140
Parent terms: part of future brain
Child terms with annotated genes: future midbrain floor plate (20); future midbrain neural fold (30); future midbrain neural crest (13); future midbrain roof plate (22); future midbrain lateral wall (9); mesencephalic vesicle (17)
